Organism: Macaca mulatta
Source: Gene Ontology annotations
Aspect: biological process
Evidence codes: IEA electronic annotation

Genes annotated directly (2):
- ABCA12 (ATP binding cassette subfamily A member 12): involved in, IEA
- CDSN (corneodesmosin): involved in, IEA

GO term: corneocyte desquamation
The delamination process that results in the shedding of a corneocyte from the surface of the epidermis.
Identifier: GO:0003336
Synonyms: epidermal desquamation
Parent terms: is a delamination; part of corneocyte development
